miR-216b-5p
Homo sapiens, TargetScan Human 7.2

Method: predicted from conserved seed matches in 3' UTRs; 8mer sites are usually the strongest, then 7mer-m8 and 7mer-A1

Predicted targets whose best site is 7mer-a1 (43):
ACACB, AP5M1, BICRAL, CARMIL2, CD6, CELF2, CPEB4, CSMD3, CXXC4, DKFZP779J2370, FAM204A, FOXD3, GATAD2B, GEMIN6, HDLBP, HMGB1, HNF4G, LINC03033, MARCKS, METAP1, MICAL2, MSH6, NAA50, NEO1, PPARGC1B,
PRKCA, RANBP10, RELCH, RER1, SEPTIN7, SLC16A7, SP4, TNRC6C, TTC9, UBE2V2, VPS35, XIAP, ZBTB7A, ZFP69B, ZFYVE28, ZNF207, ZNF521, ZNF652

Predicted targets whose best site is 7mer-m8 (219):
ABCG1, ABI2, ALKAL2, AP2B1, ARL3, ATG5, ATP6V0A2, AUTS2, BLCAP, BRAP, BTG1, BTN2A1, BTN2A2, BTN3A1, BTN3A2, BTNL8, C18orf54, C1orf35, CAPN7, CASK, CCNDBP1, CCNY, CDPF1, CDR2L, CLIC5,
CLYBL, CMTR2, CNIH1, CNOT7, COL4A4, CPEB2, CPOX, CRY2, CTNNBL1, CUL4A, CUX2, CYP19A1, DAP, DCAF12, DCLK1, DDHD1, DGKI, DLG1, DNAAF10, DNAJB5, DNAJB9, DPYSL3, DSEL, E2F4, EBF1,
EIF2S3, ELAPOR2, ELAVL3, EMC2, ENAH, ENC1, ENPP6, ESRRG, ETNK1, ETV5, EXOC8, FAM120A, FAM131B, FAM151B, FAS, FBXO8, FGF12, FGFR1, FLNB, FNDC3A, FOSL1, FOXD1, FOXO4, FRMD5, FZD5,
GABPA, GABRB1, GALNT1, GATA6, GCFC2, GLIS3, GLRB, GRM5, GTPBP10, GUCD1, HACE1, HAT1, HELZ, HINT1, HOXA1, HOXD11, HSPA4L, HYCC2, IGF2BP2, IRX5, ITCH, ITPRIPL2, JUN, KLF12, KLHL15,
KRAS, LDHC, LENG8, LRIG1, LRP4, LSAMP, LZIC, MDM4, MEF2A, METTL24, MME, MNT, MOSMO, MRPL17, NEGR1, NFIA, NFIB, NFYA, NFYB, NIPBL, NSL1, NTNG1, NUCKS1, NWD2, PATZ1,
PAX6, PCBD2, PCGF5, PDCD6IP, PEX7, PGR, PIGF, PKHD1, PKP4, PLRG1, POFUT1, POLR1D, POLR3D, PPIP5K2, PPP1R9A, PPP4R3A, PRKAB2, PSME3, PTBP1, PTPN12, PXN, RAB11FIP1, RAB11FIP3, RAB1A, RALY,
RAP1B, RBM48, RCE1, RHOQ, RNF125, RORA, RRM2B, RUNX1T1, RXRA, SAR1B, SCAF8, SDHC, SDK2, SETD3, SFTA3, SIAE, SLC24A4, SLC4A8, SLC50A1, SLC6A6, SLC7A6OS, SLF2, SMAD3, SMOC1, SNTB2,
SNX30, SOBP, SOCS6, SOCS7, SOX5, SPATS2L, SPRY3, SRSF7, STK36, TCF4, TCF7L2, TIMM8A, TM9SF3, TMEM200B, TMEM245, TMF1, TMSB15B, TNPO1, TOB2, TOX3, TRIM13, TRIM44, TRIOBP, TSC22D3, TSPAN31,
TTC14, TXLNG, UBA6, UBE2D3, UBN1, UBR1, ULK2, UNC93B1, USP18, UVRAG, VKORC1L1, VPS41, WBP11, ZDHHC9, ZFC3H1, ZFP36L2, ZMYND11, ZNF146, ZNF24

Predicted targets whose best site is 8mer (114):
- ABL2 (ABL proto-oncogene 2, non-receptor tyrosine kinase)
- ACOX1 (acyl-CoA oxidase 1)
- AGPS (alkylglycerone phosphate synthase)
- AL356356.1
- ANKFY1 (ankyrin repeat and FYVE domain containing 1)
- AQP2 (aquaporin 2)
- ARMH3 (armadillo like helical domain containing 3)
- ASCC1 (activating signal cointegrator 1 complex subunit 1)
- BAG2 (BAG cochaperone 2)
- BAHD1 (bromo adjacent homology domain containing 1)
- BAZ2A (bromodomain adjacent to zinc finger domain 2A)
- BCL2L11 (BCL2 like 11)
- BCL6B (BCL6B transcription repressor)
- C1orf116 (chromosome 1 open reading frame 116)
- CAD (carbamoyl-phosphate synthetase 2, aspartate transcarbamylase, and dihydroorotase)
- CCDC50 (coiled-coil domain containing 50)
- CCNJ (cyclin J)
- CCNT2 (cyclin T2)
- CDC23 (cell division cycle 23)
- CFL2 (cofilin 2)
- CHD1 (chromodomain helicase DNA binding protein 1)
- CLCC1 (chloride channel CLIC like 1)
- CLGN (calmegin)
- CLK4 (CDC like kinase 4)
- CLVS2 (clavesin 2)
- CSNK2A1 (casein kinase 2 alpha 1)
- CYP27B1 (cytochrome P450 family 27 subfamily B member 1)
- CYSLTR2 (cysteinyl leukotriene receptor 2)
- DCP2 (decapping mRNA 2)
- DCUN1D4 (defective in cullin neddylation 1 domain containing 4)
- DEFB105A (defensin beta 105A)
- DEFB105B (defensin beta 105B)
- DIXDC1 (DIX domain containing 1)
- DLX2 (distal-less homeobox 2)
- DLX4 (distal-less homeobox 4)
- DRC5 (dynein regulatory complex subunit 5)
- DSC3 (desmocollin 3)
- DTHD1 (death domain containing 1)
- DZIP3 (DAZ interacting zinc finger protein 3)
- EMB (embigin)
- EVX1 (even-skipped homeobox 1)
- EXOSC3 (exosome component 3)
- FAM199X (family with sequence similarity 199, X-linked)
- FANCD2 (FA complementation group D2)
- FBXO45 (F-box protein 45)
- FRA10AC1 (FRA10A associated CGG repeat 1)
- FUS (FUS DNA/RNA binding protein)
- GAD1 (glutamate decarboxylase 1)
- GARIN5B (golgi associated RAB2 interactor family member 5B)
- GNGT1 (G protein subunit gamma transducin 1)
- GRIN2A (glutamate ionotropic receptor NMDA type subunit 2A)
- HELLS (helicase, lymphoid specific)
- HHIP (hedgehog interacting protein)
- HLF (HLF transcription factor, PAR bZIP family member)
- HOXD13 (homeobox D13)
- HS3ST3B1 (heparan sulfate-glucosamine 3-sulfotransferase 3B1)
- HS6ST3 (heparan sulfate 6-O-sulfotransferase 3)
- HSPA2 (heat shock protein family A (Hsp70) member 2)
- HTT (huntingtin)
- IKZF5 (IKAROS family zinc finger 5)
- IQSEC3 (IQ motif and Sec7 domain ArfGEF 3)
- KCNJ5 (potassium inwardly rectifying channel subfamily J member 5)
- KDM7A (lysine demethylase 7A)
- KIF1B (kinesin family member 1B)
- LCOR (ligand dependent nuclear receptor corepressor)
- LGALS8 (galectin 8)
- LINC01551 (long independently transcribed non-coding RNA 1551)
- LRMDA (leucine rich melanocyte differentiation associated)
- LRP8 (LDL receptor related protein 8)
- MAP3K2 (mitogen-activated protein kinase kinase kinase 2)
- MBD5 (methyl-CpG binding domain protein 5)
- MLLT3 (MLLT3 super elongation complex subunit)
- NEUROG2 (neurogenin 2)
- NKAPD1 (NKAP domain containing 1)
- NPAS2 (neuronal PAS domain protein 2)
- NUDCD1 (NudC domain containing 1)
- PAK3 (p21 (RAC1) activated kinase 3)
- PLPP6 (phospholipid phosphatase 6)
- PLS1 (plastin 1)
- PLXNA1 (plexin A1)
- PRDM6 (PR/SET domain 6)
- PSMD1 (proteasome 26S subunit, non-ATPase 1)
- PTCHD1 (patched domain containing 1)
- PURA (purine rich element binding protein A)
- RFX3 (regulatory factor X3)
- RFX4 (regulatory factor X4)
- RNF169 (ring finger protein 169)
- RPS6KA3 (ribosomal protein S6 kinase A3)
- SAMD5 (sterile alpha motif domain containing 5)
- SERBP1 (SERPINE1 mRNA binding protein 1)
- SH3RF2 (SH3 domain containing ring finger 2)
- SKIL (SKI like proto-oncogene)
- SLC25A35 (solute carrier family 25 member 35)
- SLC35D1 (solute carrier family 35 member D1)
- SRA1 (steroid receptor RNA activator 1)
- SRL (sarcalumenin)
- SV2C (synaptic vesicle glycoprotein 2C)
- TBC1D4 (TBC1 domain family member 4)
- TBL1XR1 (TBL1X/Y related 1)
- TBX2 (T-box transcription factor 2)
- TMEM106B (transmembrane protein 106B)
- TNFRSF11A (TNF receptor superfamily member 11a)
- TPT1 (tumor protein, translationally-controlled 1)
- TRMO (tRNA methyltransferase O)
- TTC39B (tetratricopeptide repeat domain 39B)
- UBR2 (ubiquitin protein ligase E3 component n-recognin 2)
- UBXN7 (UBX domain protein 7)
- VPS39 (VPS39 subunit of HOPS complex)
- VTI1A (vesicle transport through interaction with t-SNAREs 1A)
- YWHAB (tyrosine 3-monooxygenase/tryptophan 5-monooxygenase activation protein beta)
- ZC2HC1A (zinc finger C2HC-type containing 1A)
- ZEB2 (zinc finger E-box binding homeobox 2)
- ZNF148 (zinc finger protein 148)
- ZNF423 (zinc finger protein 423)
